# VMRCRCW

Organism: Homo sapiens
Source: Harmonizome dataset CCLE Cell Line Gene Expression Profiles
Set type: cell line
Association: gene-cell line associations by differential expression of gene across cell lines
Measurement: gene expression by microarray

A immortal human kidney-derived cell line cell that has the characteristics: Human renal cell carcinoma cell line. TKG0447(Deposited from Tohoku Univ.). (Cell Line Ontology, CLO_0050893)

High expression (418):
FGD5, KLHL4, HNF4G, CFAP97D1, FAM215A, HPS3, TMEM44, CA9, RPTOR, KRTAP9-4, TEX56P, MMP24, OOSP2, USP40, CARD10, SERF2, FAM13A, GLYAT, SLC19A4P, CCNH, ACO1, SLC16A4, NEK6, PNCK, LGALS2,
SLITRK2, BEND7, RRAGA, SPATA31G1, PROS1, LOC100505658, NDRG1, PLIN2, PP12613, ZNF23, ERFE, RHO, PSORS1C3, ANP32D, TMCC1, CDKL3, POU5F1P3, C1QL1, MGRN1, DECR2, CDK7, SERPINB12, LOC100507316, GAL3ST1, RPL32P3,
TAAR9, CAPN12, TUBA4B, FEZF2, PITPNM3, EDIL3, METTL26, HIBADH, AGXT2, SMPDL3A, EFNA5, ECI1, SLC37A3, HSD17B3, DCDC1, MGAT4B, ZNF436-AS1, HSD3B7, IQCK, QRFPR, PLA2G1B, LINC00102, ZNF717, KIF2B, SRGAP3-AS2,
RGS20, MAP1LC3B, ARHGEF28, ZNF80, SLC67A1, KRABD1-AS1, TMEM277P, KIAA1671, DGKD, LOC339568, NOL3, LOC100505918, IL21, CCDC13, ELOB, OR6W1P, ARRDC3, AGBL3, LOC100130705, ALDOA, TFPI, MET, TMEM150A, ANKS3, PFKP,
RAB40C, CA12, RIPK2, ASPHD1, CNDP2, NUPR1, ITGB8, NUB1, CYB5D1, CDR2, GAS2L3, TMEM232, KANK1, OR7A5, LOC100506302, CDIPT, STK16, PIK3CD-AS1, NEB, C16orf78, TPK1, TTTY10, ABHD14B, PPP1R37, TENT4B,
BLZF1, AGBL5, ANKRD33, ABCC3, GP6, LOC100506071, ODF4, ANXA4, TMEM219, THRB, MRPL15, ADH5, TMEM86B, RPS20, HCFC1R1, TMEM140, AFDN-DT, BBS12, MPG, RIPOR1, CMIP, CAMTA2, LOC100129034, ANO6, LOC100132891,
EFCAB6, RAB40A, NPPB, BCKDK, GLS, DGCR5, MANBAL, CXCR6, ACBD4, KRT72, LINC01587, INTS4P1, GPX3, PBOV1, GALNTL5, NIPSNAP1, GUCY1B1, LOC100506498, LPP, SYCE1L, IFT38, ARL6IP1, RNF40, ERVW-1, LOC100507311,
FAM217A, SLC23A3, CBLIF, ADAM30, CCDC148, SIGLEC16, UBXN11, LOC100506098, COXFA4L2, ZNF836, DEFB132, SMCP, LINC00466, DOK4, PIEZO2, LOC100287576, ANGPTL4, S100A7A, LEAP2, NR1H4, DMGDH, SH3RF2, LRRC37A5P, ERICH4, NRBP2,
LOC100505853, OSTCP1, HAUS6, NOP14-AS1, BBS2, MGLL, SLC15A1, TMEM72-AS1, TUSC7, CRYGA, LACRT, STATH, CD160, PAPPA2, ARMC3, LOC285692, BHMT2, FAM24B, ACSM5, DNM2, AK8, ERRFI1, CRYM, IL20RB, CPPED1,
DRC3, LOC729173, C8G, SORCS3, CMTM3, AKAP4, POR, LRRC74A, METTL22, LYRM1, SPSB3, RBM43, LOC692247, GLIS2, CD68, RHOXF1, RNF32, PCDHB1, KRTAP4-5, HM13, MYRF, LOC401320, UMODL1-AS1, SLC9C2, GH2,
LDAF1, DEFB129, RBP5, PHETA1, LAT, C3orf85, TRPC5, POU5F1P4, LINC00477, MBD5, LINC00486, CASP8, RHOBTB1, LOC100129935, NEDD4, LINC00226, FCSK, TMEM200B, FAT4, WWC3, IQCF2, RSPRY1, IZUMO4, LRRFIP1, EDEM2,
CCDC38, ITPKA, LOC100499489, ST20, MYF5, STAMBP, AP1S3, WFDC10B, SYCN, RMND1, CES2, ALG1, CACNG3, WFDC10A, CHCT1, GHRL, CREB3L3, BHMT, GUCD1, RETREG2, TNFSF10, RGR, CCDC50, CCDC42, GRID2,
OR5K1, ENPP3, TERB1, MYL1, LEPR, GLIPR1L1, NR2C1, RNF128, USP54, NDUFS1, SIGLEC8, EFHB, LOC100506388, LOC100506548, ZNF626, HKDC1, SLC17A3, GUCY1A1, CTSO, SLC15A4, DRC2, DNAJC13, WWTR1-AS1, COQ9, POLR2C,
RPS4Y1, ZIC4, DYNC2I1, SLC6A3, DISC1, HMGCL, DNAL4, MST1L, BOK, BTNL3, TIMD4, LOC284080, ZNF474, USH1C, PITRM1, KANSL1L, MYLK2, SLC38A1, WBP2NL, MAGEB6, PIH1D2, SPAG4, WFDC6, TECTB, H2AP,
ACMSD, PGRMC2, PBLD, CCDC27, LINC02961, FAM186B, PCED1B, LOC284395, C11orf42, OGG1, EMX1, STK36, ATP13A3, CD5L, PAX5, KCNE2, SYCE3, LOC100289230, LPCAT1, DPYS, AQP11, LOC100505609, MYL5, VPS37D, LAMB2P1,
SH3GL1, LRRC3, ABCC6, PRB4, FAHD1, ZNF221, RRAGB, SHISAL1, SUCLG2, PKD1L1, SAXO4, LOC100507537, LOC100506999, MEIG1, PKIB, UGT2A3, NECAB2, ZNF502, SRC, RBKS, TMEM42, PRNT, DRD5, AOC2, OR2H1,
LOC285627, PDZK1IP1, UBA6, HOXB1, HGD, ZNF148, ZNF625, LOC100507480, FBXO17, D2HGDH, HECW1, KCNA7, GPN1, CYSTM1, SPRR4, ZMAT2, WFDC12, TNR

Low expression (410):
PDS5B, HPRT1, NSD2, RCN2, SOCS4, EED, ZNF326, MAPK8IP1, SLIRP, FANCE, AREL1, EXOC5, TMX1, KLC1, ERH, GSKIP, HSP90AA1, PCNA, SESN1, EXTL3, CNIH1, RCOR1, PSMA3, SPTSSA, SLC25A15,
BRMS1L, RNF8, FKBP3, SRP54, ABHD13, RNF34, NUCKS1, RAP2A, TRMT6, DIS3L, CHD1L, MED21, FBXO33, PROSER1, NSFL1C, MED6, POLE2, DNAJC3, NUP58, TFDP1, CCDC184, KAT6A, CIPC, DDX24, RBM25,
KLHL42, POLB, XPO4, NDUFB8, LIN52, RCBTB1, XRN2, KPNA3, CGRRF1, SNRPB, LRR1, FDFT1, SPRTN, HNRNPA3P1, PPP2R5C, PAPSS1, WDHD1, HELLS, ZHX1, BCAP29, MARK3, FRAT2, DTD2, RTRAF, HIF1A,
CRADD, SUZ12, ZNF410, MNAT1, NXT1, CHAMP1, PTPRA, NCBP1, TXNDC16, MCM3AP, EIF5, HADH, TUBGCP3, NDUFAF5, NCOA1, CCNE1, GZF1, BAP1, AP5M1, MGAT2, TMEM50B, ZCCHC3, KISS1R, ZNF891, VPS16,
ATG2B, KLRC4, CDK8, CENPQ, WDR20, DMAC2L, CCNE2, CDC42BPG, POLR2I, NSF, FASTKD5, RNF31, VDAC3, DR1, OGFOD3, SLC71A2, BRAF, CEP76, DNM1L, FIRRM, PSME4, TIMELESS, NTAQ1, MICU2, PRORP,
WDFY2, KIAA0586, MRPS26, GINS1, ROCK2, CDC27, ATP23, GTF2E2, UCHL3, FANCM, ZDHHC20, SNW1, STX6, XPO1, RALGAPA1, FGFR1OP2, SPAST, MED30, TBCD, MGME1, OBI1, CDCA4, SIVA1, RNASEH2A, E2F1,
GNPNAT1, DSCC1, CDAN1, CCNK, GLMN, SAXO6, ARGLU1, USP12, TRMT1L, STMN4, ACTR10, GLDN, KDM2B, AUNIP, BAZ1A, PNRC2, VRK1, FBXW7, PIP4P1, ACER3, SETD3, BORA, ZNF628, CHCHD10, EIF2S1,
SUCLA2, ZNF511, MANEAL, IRAK1BP1, GLRX5, YLPM1, CTPS1, ESCO2, CPSF2, STK31, KBTBD6, NAGA, CRNKL1, PDCL, RUNDC1, ZC3H10, ATXN3, LOC100506379, PPP3R1, AKT1, APMAP, MMEL1, MCM6, DCAF5, LETM1,
FSAF1, ODF2L, CCDC126, FASTKD1, UPF3A, NAF1, SOCS5, ZMYND19, MAVS, RFC3, HNRNPUL1, SLC25A33, TCHP, CCSAP, CEP350, PSMA6, DNMT1, CEP78, GSTP1, NEDD8, ACOT7, CHURC1, GDAP1, STYX, HNRNPM,
INPP4A, NAA16, RTN4RL1, SUMO4, CDK5RAP2, SETD2, RAB28, PAPOLA, TSLIG3B, NIN, L2HGDH, PIGH, TMX4, MISO1, TEX10, ETNK1, ZBTB12, LRRC28, DLGAP5, CTNNBIP1, CDC6, NRDE2, PIGM, CENPB, TRAPPC10,
NT5C3B, GSTCD, AGO3, GINS4, SPCS3, STK35, NANP, SLX4IP, ZC3H14, AK3, ZNF134, TPP2, VTI1B, MRPS9, KIR3DL1, SNORA74A, SCAPER, LEO1, EFCAB11, TMEM201, PNPT1, MCUR1, NDUFB1, CHAC2, SLC25A44,
ANKRD13A, IPO8, ADISSP, LRIF1, NSD3, SMAP2, NEXMIF, SPINDOC, FOXD2, FAIM, MED13L, FKBP1A, YY1, TMEM260, MCM10, INVS, RFX7, NLK, EXOC2, CINP, B3GNT2, BARD1, EML2, NUBPL, LOC284837,
CCDC190, ERP44, PEX11G, DDX5, ZDHHC13, TOR1AIP1, MAP3K3, ZNF211, METAP2, CHKA, MOV10L1, AKAP11, ING1, NUMB, TIRAP, CCDC85C, CROCCP3, AMZ2P1, TDP1, ZNF419, CDC7, GLO1, DDHD1, SCPEP1, RBMXL1,
HTR2C, PDE7A, ENOX2, BRCC3, CHD8, USP24, HSPH1, CARS2, ZNRD2, PHF6, CRELD2, FUT8, MED4, STIM2, TWSG1, LNPK, MIS18BP1, SRSF5, UNG, OR7A17, UTS2B, DDRGK1, DDX23, KATNBL1, SLC7A6,
THOP1, NLRP9, SCFD1, CLN5, RABGAP1, OVOL1, FH, PCDHB8, TTF2, PRDX2, PAN3, IFT57, ZNF691, SLC9A6, H1-0, KRAS, TRAFD1, R3HCC1, RPAIN, FRAT1, IPO5, ZNF644, RMND5A, MCM8, ZBTB26,
G2E3, NEDD1, TBPL1, KBTBD7, PCSK7, ZNF337, NFKBIA, SASS6, PANK1, CDC45, CTPS2, MED12, REX1BD, RECQL4, BAG5, NUDT15, RBM23, LRCH1, TECPR2, MRPS31, CRAMP1, A2ML1, ASAH1, MOB1A, WBP4,
P2RX7, GAN, PCID2, OR5L2, UBQLN1, SLC25A12, SNRNP70, PGP, PIAS1, UBP1
